Transcription factor: SFPQ (splicing factor proline and glutamine rich)
Species: Homo sapiens
Database: TransmiR v3, ChIP-seq

Level 1: binding at a predicted promoter (200):
hsa-mir-8485, hsa-mir-6777, hsa-mir-8065, hsa-mir-10397, hsa-mir-6529, hsa-mir-1227, hsa-mir-3138, hsa-mir-1206, hsa-mir-139, hsa-mir-613, hsa-mir-593, hsa-mir-1281, hsa-mir-11181, hsa-mir-4312, hsa-mir-10393, hsa-mir-548w, hsa-mir-609, hsa-mir-216b, hsa-mir-8071-1, hsa-mir-4477a, hsa-mir-3661, hsa-mir-9901, hsa-mir-4530, hsa-mir-204, hsa-mir-568,
hsa-mir-4660, hsa-mir-3686, hsa-mir-12119, hsa-mir-6737, hsa-mir-4441, hsa-mir-4712, hsa-mir-708, hsa-mir-10396a, hsa-mir-4795, hsa-let-7a-3, hsa-mir-6724-3, hsa-mir-6718, hsa-mir-3143, hsa-mir-214, hsa-mir-3648-1, hsa-mir-10522, hsa-mir-1184-1, hsa-mir-135b, hsa-mir-3119-1, hsa-mir-1843, hsa-mir-6132, hsa-mir-4698, hsa-mir-1234, hsa-mir-10394, hsa-mir-6769b,
hsa-mir-8087, hsa-mir-203b, hsa-mir-6789, hsa-mir-4763, hsa-mir-4742, hsa-mir-3150b, hsa-mir-4652, hsa-mir-503, hsa-mir-9903, hsa-mir-2052, hsa-mir-6785, hsa-mir-5047, hsa-mir-92a-1, hsa-mir-4638, hsa-mir-4506, hsa-mir-1302-3, hsa-mir-661, hsa-mir-4524a, hsa-mir-6724-4, hsa-mir-5087, hsa-mir-199a-2, hsa-mir-5579, hsa-mir-1288, hsa-mir-3187, hsa-mir-1207,
hsa-let-7b, hsa-mir-1538, hsa-mir-4804, hsa-mir-548a-2, hsa-mir-4802, hsa-mir-4267, hsa-mir-3648-2, hsa-mir-6757, hsa-mir-10401, hsa-mir-5693, hsa-mir-1273h, hsa-mir-620, hsa-mir-202, hsa-mir-2467, hsa-mir-3922, hsa-mir-4428, hsa-mir-632, hsa-mir-5093, hsa-mir-9898, hsa-mir-19a, hsa-mir-4706, hsa-mir-3614, hsa-mir-6775, hsa-mir-6833, hsa-mir-548v,
hsa-mir-6724-1, hsa-mir-216a, hsa-mir-1204, hsa-mir-3909, hsa-mir-8076, hsa-mir-4509-1, hsa-mir-11401, hsa-mir-4640, hsa-mir-6828, hsa-mir-6721, hsa-mir-7-3, hsa-mir-1252, hsa-mir-217, hsa-mir-320b-1, hsa-mir-3064, hsa-mir-6877, hsa-mir-554, hsa-mir-9902-2, hsa-mir-4315-2, hsa-mir-3978, hsa-mir-6505, hsa-mir-1296, hsa-mir-4714, hsa-mir-12136, hsa-mir-193b,
hsa-mir-4710, hsa-mir-4741, hsa-mir-7845, hsa-mir-564, hsa-mir-3910-1, hsa-mir-203a, hsa-mir-365a, hsa-mir-595, hsa-mir-3178, hsa-mir-17, hsa-mir-8089, hsa-mir-4483, hsa-mir-1301, hsa-mir-10396b, hsa-mir-3188, hsa-mir-6077, hsa-mir-5696, hsa-mir-6859-2, hsa-mir-4737, hsa-mir-128-2, hsa-mir-4756, hsa-mir-4440, hsa-mir-4793, hsa-mir-569, hsa-mir-4325,
hsa-mir-5584, hsa-mir-3680-2, hsa-mir-3619, hsa-mir-4731, hsa-mir-4696, hsa-mir-4633, hsa-mir-665, hsa-mir-4270, hsa-mir-3153, hsa-mir-1302-5, hsa-mir-4754, hsa-mir-1265, hsa-mir-33b, hsa-mir-4753, hsa-mir-4796, hsa-mir-4757, hsa-mir-5683, hsa-mir-153-2, hsa-mir-5707, hsa-mir-4429, hsa-mir-4489, hsa-mir-3666, hsa-mir-4728, hsa-mir-612, hsa-mir-337,
hsa-mir-6080, hsa-mir-633, hsa-mir-424, hsa-mir-4291, hsa-mir-4784, hsa-mir-190a, hsa-mir-9-2, hsa-mir-4760, hsa-mir-652, hsa-mir-4524b, hsa-mir-10527, hsa-mir-12125, hsa-mir-8070, hsa-mir-4327, hsa-mir-10399, hsa-mir-20a, hsa-mir-1972-1, hsa-mir-9899, hsa-mir-1302-10, hsa-mir-6753, hsa-mir-1244-2, hsa-mir-9851, hsa-mir-7973-2, hsa-mir-19b-1, hsa-mir-18a

Level 2: binding at a promoter supported by high-throughput data (188):
hsa-let-7a-1, hsa-let-7d, hsa-let-7e, hsa-let-7f-1, hsa-let-7f-2, hsa-let-7i, hsa-mir-101-2, hsa-mir-103a-2, hsa-mir-1183, hsa-mir-1205, hsa-mir-1236, hsa-mir-1244-1, hsa-mir-1248, hsa-mir-125a, hsa-mir-1273a, hsa-mir-1278, hsa-mir-1284, hsa-mir-1287, hsa-mir-1291, hsa-mir-1292, hsa-mir-1302-4, hsa-mir-1303, hsa-mir-1469, hsa-mir-146a, hsa-mir-1539,
hsa-mir-1825, hsa-mir-191, hsa-mir-1914, hsa-mir-21, hsa-mir-22, hsa-mir-2355, hsa-mir-28, hsa-mir-2909, hsa-mir-301a, hsa-mir-30b, hsa-mir-30c-1, hsa-mir-30d, hsa-mir-30e, hsa-mir-3115, hsa-mir-3121, hsa-mir-3132, hsa-mir-3142, hsa-mir-3146, hsa-mir-3150a, hsa-mir-3162, hsa-mir-3171, hsa-mir-3173, hsa-mir-3174, hsa-mir-3175, hsa-mir-3177,
hsa-mir-3192, hsa-mir-3193, hsa-mir-3198-2, hsa-mir-3199-2, hsa-mir-320a, hsa-mir-324, hsa-mir-340, hsa-mir-3610, hsa-mir-3621, hsa-mir-3651, hsa-mir-3656, hsa-mir-3662, hsa-mir-3677, hsa-mir-3680-1, hsa-mir-378e, hsa-mir-3912, hsa-mir-425, hsa-mir-4258, hsa-mir-4263, hsa-mir-4296, hsa-mir-4324, hsa-mir-4422, hsa-mir-4434, hsa-mir-4438, hsa-mir-4444-1,
hsa-mir-4448, hsa-mir-4449, hsa-mir-4459, hsa-mir-4461, hsa-mir-4485, hsa-mir-4498, hsa-mir-4503, hsa-mir-4504, hsa-mir-4512, hsa-mir-4523, hsa-mir-4533, hsa-mir-454, hsa-mir-4642, hsa-mir-4644, hsa-mir-4648, hsa-mir-4651, hsa-mir-4655, hsa-mir-4666a, hsa-mir-4680, hsa-mir-4690, hsa-mir-4721, hsa-mir-4727, hsa-mir-4748, hsa-mir-4751, hsa-mir-4762,
hsa-mir-4774, hsa-mir-4779, hsa-mir-4782, hsa-mir-4786, hsa-mir-4799, hsa-mir-484, hsa-mir-488, hsa-mir-499a, hsa-mir-5000, hsa-mir-5001, hsa-mir-5009, hsa-mir-5089, hsa-mir-5091, hsa-mir-5094, hsa-mir-544b, hsa-mir-548ag-2, hsa-mir-548am, hsa-mir-548d-1, hsa-mir-550a-2, hsa-mir-550b-2, hsa-mir-558, hsa-mir-559, hsa-mir-5695, hsa-mir-581, hsa-mir-586,
hsa-mir-590, hsa-mir-591, hsa-mir-600, hsa-mir-6070, hsa-mir-6125, hsa-mir-625, hsa-mir-626, hsa-mir-630, hsa-mir-634, hsa-mir-636, hsa-mir-638, hsa-mir-646, hsa-mir-647, hsa-mir-6501, hsa-mir-6502, hsa-mir-6506, hsa-mir-6508, hsa-mir-6512, hsa-mir-6514, hsa-mir-6516, hsa-mir-663a, hsa-mir-6732, hsa-mir-6747, hsa-mir-6748, hsa-mir-6751,
hsa-mir-6755, hsa-mir-6759, hsa-mir-6762, hsa-mir-6766, hsa-mir-6780b, hsa-mir-6793, hsa-mir-6797, hsa-mir-6802, hsa-mir-6803, hsa-mir-6804, hsa-mir-6807, hsa-mir-6811, hsa-mir-6812, hsa-mir-6816, hsa-mir-6826, hsa-mir-6827, hsa-mir-6831, hsa-mir-6832, hsa-mir-6840, hsa-mir-6844, hsa-mir-6848, hsa-mir-6849, hsa-mir-6859-3, hsa-mir-6862-2, hsa-mir-6864,
hsa-mir-6865, hsa-mir-6866, hsa-mir-6868, hsa-mir-6870, hsa-mir-7-1, hsa-mir-7111, hsa-mir-762, hsa-mir-7705, hsa-mir-877, hsa-mir-939, hsa-mir-940, hsa-mir-98, hsa-mir-99b
